GM2313
Homo sapiens, Enrichr library NCI-60 Cancer Cell Lines

Set type: genes highly expressed in a cancer cell line relative to other lines
Resource: http://biogps.org/downloads/

Genes (301):
MARCHF7, ACTR3, ACVR2A, ADAM10, ADIRF, ADK, AGA, ARF4, ARFIP1, ARHGEF12, ARHGEF9, ARL2BP, ARL6IP1, ARSJ, ATF1, ATG3, ATG5, ATP6AP2, AURKA, B2M, B3GALNT1, BACE1, BAG5, BBS7, BDH2,
BLTP1, BLZF1, BMP2K, BMPR1A, BST2, C1QTNF1, C1R, C1S, C6orf62, CADPS2, CAPZA2, CBX3, CCNE2, CCNT2, CD164, CDC37L1, CDH11, CDKN2C, CEACAM7, CFI, CH25H, CHI3L1, CHL1, CHMP5, CHSY1,
CLCC1, CLN5, CNOT8, COX4I1, COXFA4, CPE, CREBZF, CSGALNACT2, CTNNB1, CTSS, CUL4A, CXCL11, DBF4, DBR1, DCAF4, DDX19A, DDX3Y, DDX5, DDX60, DEGS1, DNAJB14, DNAJC24, DPY19L2P2, DPYD, DSTN,
DTNA, DTWD1, DYNC2I1, DZIP1, ECHDC1, EDA, EIF1, EIF1AY, EIF2AK2, EIF5A2, ELANE, ELMO2, ELOVL6, EMC7, EML1, EN1, ENAH, EOGT, ETFDH, FBXO22, GBP1, GBP2, GLUL, GOLIM4, GPR107,
GSTM5, HAUS3, HCFC2, HCP5, HERC6, HFE, HIF1A, HIGD1A, HLA-A, HLA-B, HLA-E, HLA-F, HLA-G, HMGB2, HMGN4, HNMT, HNRNPD, HS2ST1, HTATIP2, IFI16, IFI27, IFI35, IFI44, IFI44L, IFI6,
IFIH1, IFIT1, IFIT2, IFIT3, IFIT5, IFITM1, IFNGR1, IFRD1, IGFBP3, IGFBP5, IGFBP7, IL10RB, IL11RA, IL15, IL6ST, ITGAV, ITM2B, KAT2B, KCTD12, KCTD3, KIF23, KLF10, KLF12, KLHL2, KLHL20,
KRIT1, LAMA4, LAMP1, LAMP2, LAP3, LBP, LEPR, LHFPL6, LIFR, LINC00339, LPIN1, LRP12, LY75, MAD2L1, MARK3, MAVS, MBD4, MBNL2, MEF2A, MEIS3P1, MICA, MILR1, MLH3, MMP3, MPPE1,
MR1, MSANTD2, MSRB2, MX1, MX2, MXRA5, N4BP1, N4BP2L1, NAA40, NCKAP1, NDP, NFYB, NLGN4Y, NPTN, NRP1, NSUN3, OAS1, OAS2, OR7E24, PAPOLA, PAX6, PCDHB3, PCNX1, PDIA3, PDIA6,
PHF14, PHTF1, PLA2G5, PLK4, PLSCR1, POT1, PPIC, PRKAR1A, PRKD1, PRNP, PSG4, PSMB9, PSPC1, PTPN12, RAB28, RAD1, RBM3, RBM48, RBMS1, RHEB, RP2, RSAD2, RSRP1, RTP4, SAP30,
SCAF8, SCPEP1, SEC24B, SEC24D, SEC31A, SELENOP, SEMA3C, SFRP4, SGCB, SH3BP2, SHCBP1, SIK3, SIPA1L1, SLC16A1, SLC4A7, SLFN12, SMAD5, SMARCA2, SMC4, SNAP23, SNIP1, SNX13, SOAT1, SOCS2, SOD2,
SP140L, SPPL2B, SPTSSA, SRSF5, SSPN, STAG1, STAT1, STIL, SVEP1, TAB2, TANK, TBCCD1, TCF12, TDO2, THBS1, THRA, TIA1, TLK2, TLR4, TMA16, TMEFF1, TMEM165, TMEM176A, TMEM176B, TMEM209,
TMEM70, TNFSF10, TOR1AIP1, TPST1, TRA2B, TRAPPC11, TRIM14, TRIM22, TRIM5, TUBGCP5, TXLNGY, UFL1, UFM1, UFSP2, USP12, VAMP4, VPS13D, WASHC4, WLS, XAF1, YY1AP1, ZBTB24, ZBTB43, ZBTB6, ZFY,
ZNF23
